Organism: Mus musculus (genes given as human orthologs)
Source: Harmonizome dataset Allen Brain Atlas Adult Mouse Brain Tissue Gene Expression Profiles
Set type: tissue
Association: gene-tissue associations by differential expression of gene across tissues
Measurement: gene expression by in situ hybridization

High expression (407):
OR52B4 ARL1 TNNT1 IL13RA2 AP3D1 IRF2 DCAKD REEP2 PGM5 NDC80 NUP37 NEK1 PNPLA1 GIP KRT12 TDRD5 MRI1 NUP35 TAFA4 CPSF6 PALM2AKAP2 MAP3K21 PKDREJ CTSF PSMD6
REV1 BCL7C TPRG1 UBALD2 MMGT1 TNFRSF25 AMN DLST CEL GRXCR1 SERPINB2 PPP1R27 GGT7 NLRP4 UNC5C MYCL GHDC SIRAL2 ADARB2 EIF5A CYB5R4 IFIT2 TBC1D22A BTBD9 PABPC1
BORCS5 HDAC1 BCL7A MTCH1 AK4 KLC3 PKP2 TLE1 OR4K2 SFMBT2 GABRA5 PTPRE SLC25A51 MINDY3 SURF6 BAZ1B CAMK1D TRMT44 RGS16 DAB2 TAB2 TRIM33 BOK TBCK PALLD
CLVS2 USP36 FUCA1 SIPA1L3 ADAMTS15 ATM ZNF507 MRPS9 FBXL21P ERCC6L2 LHFPL6 RSRC1 KRT27 SKA1 POLR2G MEGF9 GJC1 RAB37 PTPN3 SLC44A5 NUP85 KCNC2 RAB3IP TSPAN14 SULT1B1
SRA1 VPS72 AREL1 VANGL1 THNSL1 IFT57 PTCHD3 SLC50A1 EML3 LAT CTNND1 SLC35E4 PNLIPRP2 HS2ST1 ZFAND2B TELO2 CZIB SH3BP5 PPP2R5D CCBE1 PRKD2 MB21D2 GRB14 CRISPLD1 MTCL3
GPC1 LEMD2 PRKCD TTF2 TANC1 RRP9 CRYBB3 BANP SOCS2 APOL6 ERN2 ARCN1 STAMBP NSMCE4A TIMM29 CKAP4 SAA2-SAA4 SLCO1B3 CDH9 BTC COPS7B KHDC4 ATL3 SLC39A6 CACNA1C
MAP3K12 ATP5F1D FGFBP3 GPR12 MSANTD4 TTC19 SEPTIN10 ZNF672 LRRN2 ADAMTS19 OSMR PLEKHG1 SPICE1 IL1R1 RHOB COPS8 ADARB1 INPP4B SOCS6 OR4Q3 GDAP1L1 UGT1A1 ARHGEF26 VEGFC EHD1
NSMF RPL11 MEF2A TIPE3 AGFG1 NSMCE3 OR2AG1 CYP2C9 EXTL2 GALNT17 ZNF804A GALE PARD3B SPTLC2 CYP7B1 GATA3 RASL10A SYCE2 PJA2 CHDH SH3D19 TTC8 ST14 SLC15A1 CCDC85A
GBP6 NME4 NT5DC3 GABRD MRPS28 IL18R1 TMEM131 ARL6IP5 NDUFS4 TDO2 CSTF2T SENP2 ARSB LEF1 KLK8 SF3B5 CRLF1 PTPN4 AP5M1 OSBPL5 NPAS4 PEAK1 ERO1B FYN GABRA4
SHISA9 SYT9 ACOT4 FMN1 LZTR1 PEX26 IKZF5 AMDHD1 BARX1 UNC13C CCDC136 BLTP2 NOL4L CPA3 LATS2 PABPC5 NOP2 ITIH4 ACSM5 WDR38 DCC SAMD5 SH3GL1 RASL11A SASH1
IRAG1 CHML ZP3 ACOT1 HAUS5 RELL1 NTNG1 IL9R TOMM6 SCIN ADGRF5 ORAI2 BTBD6 CRTC1 ZMAT4 SPOCK1 ST7 NDUFS3 DSP CLK4 NFKBIL1 CHCHD5 DPH1 SLC4A7 IL1RAP
TRPS1 AP3B2 GON4L PPP1R3G TENT4B POP5 RGS8 ZCCHC7 KRT8 ANKS1B OGFRL1 ARL8A FCSK PCDHA2 ATF1 LRRTM1 TMEM61 CPNE4 AFAP1 CLIP2 PCP4 SF3B3 GRM1 RAP1GAP POU4F3
TXK KCTD6 ARHGAP39 XYLT2 PEA15 ADGRA1 HNRNPC PDP1 IL20RB PDXP ABHD13 RNF112 INA ZFAT FAM110B CASZ1 NANS PPARD RORA TUSC1 MRPS18C FEN1 PPP2R5B PHEX PPP4R4
MYO5C CCDC169-SOHLH2 TRIM65 PROZ MYSM1 CFAP70 ADORA1 MAP3K6 MGAT4A PPFIA2 MMD2 IYD PRMT7 GABBR2 ECHDC2 SLC25A41 ATF6 GPR3 NFKBIZ EDARADD ACTL9 RAMP3 ABHD17C CEP15 FYCO1
STAG3 GGPS1 POLR3GL DHX33 TMEM38A RASGRP4 RNF19A TCF7L2 MSL1 MRPL30 EPHA7 KRIT1 LRRC7 TMEM82 CTTN TSPOAP1 DIO2 KLHL25 YBEY CATSPERZ SLAMF6 HOXD4 SEMA5A TLX3 PRDM6
BHLHA9 FBXL8 UHRF2 CENPM GPBP1 TNMD CXorf65 SLC25A23 PTGER3 RNF43 LRTM2 ABHD12B UGT2A1 TNRC6B FOXK1 NR4A3 RAB5IF TOB2 SCFD2 THPO NGF WRAP73 ETV2 FNDC4 DNAJC5B
KDM7A KMT5A RBM22 MCAT KLHL22 THOC1 GDAP2

Low expression (416):
CEACAM19, DIO1, PILRB, CHAF1B, GARIN2, WDPCP, ATG7, RUBCNL, ITGA2B, SPRR3, HCK, MMP7, NODAL, EMILIN3, ADORA3, LEO1, MLANA, P2RY14, UBL5, THTPA, BPI, TMEM231, CLEC5A, ZNF395, UTRN,
GFI1, NDUFB4, TSC22D1, VAMP5, GHRH, SCP2D1, CORIN, DMBX1, ANKFN1, AVPR1A, JAM2, NUDCD2, CDKN1A, DEPDC7, ERVFRD-1, ELF3, CPNE3, USP50, CCDC83, RNASEH1, MYO10, ZNF879, EPB41L5, SMIM5, C20orf96,
TAS2R40, PCDHB14, LRIF1, NKG7, CUL4B, LSM10, KLK5, SAMD11, BEAN1, ASB4, MCM3AP, CRYBG2, YES1, CAPSL, TLX2, DACH2, PMEPA1, CHSY3, BEX3, KLK14, CLEC4A, GREM1, TTK, CDK2AP1, ISG15,
LOC101929469, SLC47A1, SCAMP3, CDKL4, TICRR, CSN2, BIRC5, YARS2, SMPDL3A, KLKB1, TMEM207, ISG20, ABHD11, LIPH, DHRS9, SLC67A2, RPAP1, CHIA, ITGA2, RHBDL3, ITGA10, SYNC, LARS2, STK40, SOX5,
EDEM1, HSD17B14, RAB29, GC, MAGEA11, GPR156, CIMAP1C, CROCC, CCNH, XPNPEP2, BMP10, FOSL1, ELMOD2, IFT27, PIERCE1, MIA, ZMPSTE24, CAPZA3, PRAP1, LRRC43, S100A8, TTC9C, GPR55, SERPINA5, DEPTOR,
ZNF503, DDIT4L, KCTD8, DNAAF6, ZNF518A, PRIMPOL, OR10S1, LCMT2, HTATIP2, IGSF5, FANCM, CAMSAP3, RPS27A, MAPK12, OTX1, C1orf115, GOLGA5, LRRC27, DAND5, PTGER1, BIRC3, LIMD1, KBTBD12, PKD2L2, GYS1,
XIRP2, SH2D1B, IRF8, NMB, PLK3, DNAAF11, AKR1D1, KCNT1, SLC7A5, SCN9A, RIDA, AASS, BRCA2, GTSE1, FBLN2, NME5, BPIFB1, MED18, PADI4, NRG4, GPX2, PYY, RAB22A, BBS10, ETAA1,
IRGC, MOSPD1, VAT1L, FAM78B, ALOX5, RHOQ, MRPS6, GKAP1, ACAP1, BPIFA2, METTL14, HESX1, TMEM255B, GIPC2, INHBE, GLOD5, VDR, POU2AF3, CPB1, GARIN5A, HIBCH, TYW3, SLC17A2, GHRL, DRC3,
TMIGD1, EPB41L1, TBX6, CD274, RFC3, TOP2B, GIMAP4, STEAP3, MOB3A, TEX28, CNDP1, EMC6, TBX3, LRRC52, PIGF, NTRK2, UTS2R, TNPO1, B3GNT7, SELP, CHRNB1, MYOT, APOC2, AGMO, TAL2,
PPP2R2B, SAMSN1, ETFDH, PJVK, SYCE1, ARFIP1, PLET1, FCF1, E2F3, SLC7A13, ARL6, NFKB2, DMTF1, BSDC1, GUCY1A1, CHODL, MMP1, GLB1L3, TFPI2, SLC25A31, ZNF595, CRYBA2, FSCN3, RBP3, CDC50B,
MINAR1, PTS, PCSK9, HOXB6, MACROD1, SLC24A5, CDK15, TIGD3, BET1, F10, CLCC1, AKR1B1, ALDH16A1, LIPT1, TSHZ2, SCPEP1, TBC1D23, PCDHB5, RALB, NPR3, MAP2, LYG2, BRD8, FCN1, CLDN4,
MAN2B1, IGF1, ALPK2, MIEN1, ZNF559-ZNF177, LYZL4, AGTRAP, PIK3CG, SLC5A2, SPEM2, SUSD3, SPTSSB, GHR, SCGB3A2, SPMIP9, FTCD, FUT4, ATP1A1, TAP1, ADAM28, OR7C1, PRPF38B, TMEM132D, DNHD1, FCRL5,
DRC2, NR0B2, KLHL14, PRMT3, F7, CD4, GCH1, SMIM8, UBQLN2, EFHD2, IHO1, XKR6, ABCC12, TMEM266, TMPRSS7, SRGAP3, L3HYPDH, ZFAND2A, SLC40A1, SEMA3A, DMWD, PLA2G2D, OMG, ADRA1A, ACP6,
ACTBL2, SOCS5, USP21, GATAD1, BBS5, TOR1AIP1, DPYSL2, AHNAK2, TNFRSF10A, LIN28B, ADGRL2, P2RX2, PSMG2, WHRN, POLH, GPR85, DNMT3A, TEX264, PTH1R, SPIDR, DNAH14, SLC22A17, NPFF, SLC35A4, LRRC14B,
PTPN18, TSR3, OR1D2, ART4, CD180, MROH9, FAM181B, HOXB1, CRTAM, HSP90B1, RADIL, JCAD, NCAM2, RAX, S100A6, CMTM4, GABRA3, NME2, OR10Q1, PPIH, EBNA1BP2, DLX4, C16orf54, VEGFD, SLC22A24,
CNTN5, ITFG2, MAB21L1, TRIQK, TAS2R16, CAMKMT, PSMB11, CCNE2, PUDP, CREBZF, APLF, HSPA13, CASP14, ZBTB41, NOG, OR4K5, KNSTRN, ESR1, SLC19A2, SLC26A8, DYNLT2B, JUND, SERPINI1, FANCD2OS, ZBTB24,
WDTC1, KRT71, CYB561D2, TMED4, EDN2, CNR1, CYP7A1, PON3, TYMS, KCNIP1, IGSF1, PPID, DNAJB13, CERS5, UBR7, CASTOR2

Set: Geniculate group, dorsal thalamus
